# cholate 7-alpha-dehydrogenase (NAD+) activity

Organism: Homo sapiens
Source: Gene Ontology annotations
Aspect: molecular function
Evidence codes: IDA direct assay; IEA electronic annotation; TAS traceable author statement

Catalysis of the reaction: cholate + NAD+ = -3alpha,12-alpha-dihydroxy-7-oxo--5beta-cholanate + H+ + NADH.

Genes annotated directly (1):
- HSD17B10 (hydroxysteroid 17-beta dehydrogenase 10): enables, IDA PMID:12917011; TAS PMID:9338779; IEA

Identifier: GO:0008709
Parent terms: is a steroid dehydrogenase activity, acting on the CH-OH group of donors, NAD or NADP as acceptor
